Organism: Homo sapiens
Source: Enrichr library Virus-Host PPI P-HIPSTer 2020
Set type: human proteins that interact, or are predicted to interact, with a virus or viral protein
Resource: http://phipster.org/

Genes (17):
- ATM (ATM serine/threonine kinase)
- BRCA1 (BRCA1 DNA repair associated)
- CDK2 (cyclin dependent kinase 2)
- CSNK2A1 (casein kinase 2 alpha 1)
- EP300 (EP300 lysine acetyltransferase)
- GRB2 (growth factor receptor bound protein 2)
- SFN (stratifin)
- SRC (SRC proto-oncogene, non-receptor tyrosine kinase)
- STAT1 (signal transducer and activator of transcription 1)
- STAT3 (signal transducer and activator of transcription 3)
- TRIB3 (tribbles pseudokinase 3)
- YWHAB (tyrosine 3-monooxygenase/tryptophan 5-monooxygenase activation protein beta)
- YWHAE (tyrosine 3-monooxygenase/tryptophan 5-monooxygenase activation protein epsilon)
- YWHAG (tyrosine 3-monooxygenase/tryptophan 5-monooxygenase activation protein gamma)
- YWHAH (tyrosine 3-monooxygenase/tryptophan 5-monooxygenase activation protein eta)
- YWHAQ (tyrosine 3-monooxygenase/tryptophan 5-monooxygenase activation protein theta)
- YWHAZ (tyrosine 3-monooxygenase/tryptophan 5-monooxygenase activation protein zeta)

Gene list: Human coronavirus OC43 transmembrane domain 2 (gene: orf1ab)
